# PPY

Organism: Homo sapiens
Source: miEAA, miRTarBase mature

microRNAs (24):
- hsa-miR-147a
- hsa-miR-2113
- hsa-miR-2276-5p
- hsa-miR-29a-3p
- hsa-miR-29b-3p
- hsa-miR-29c-3p
- hsa-miR-3194-3p
- hsa-miR-3929
- hsa-miR-431-5p
- hsa-miR-4478
- hsa-miR-4504
- hsa-miR-4797-5p
- hsa-miR-5007-5p
- hsa-miR-5010-3p
- hsa-miR-542-3p
- hsa-miR-5682
- hsa-miR-5691
- hsa-miR-574-5p
- hsa-miR-6805-3p
- hsa-miR-6813-3p
- hsa-miR-6818-5p
- hsa-miR-6867-5p
- hsa-miR-6871-3p
- hsa-miR-924
